Organism: Xenopus tropicalis
Source: Alliance of Genome Resources disease annotations
Evidence codes: IEA electronic annotation

Associated genes (1):
- cldn14 (claudin 14): implicated via orthology, IEA based on CLDN14 (Hsa), Cldn14 (Mmu)

Disease: autosomal recessive nonsyndromic deafness 29
An autosomal recessive nonsyndromic deafness that is characterized by prelingual onset with severe to profound, stable hearing loss and has material basis in mutation in the CLDN14 gene on chromosome 21q22.
Identifier: DOID:0110487
Synonyms: autosomal recessive deafness 29; AUTOSOMAL RECESSIVE NONSYNDROMIC HEARING LOSS 29; CLDN14-RELATED CONDITION; DFNB29
Parent terms: is a autosomal recessive nonsyndromic deafness
